# PMC9637947-mmc3.xlsx-sign Up-Reg Tier II 50-Gene Name

Organism: Homo sapiens
Source: Enrichr library Rummagene signatures
Set type: gene sets mined from supplementary tables of open-access papers
Resource: https://rummagene.com/

Labelled up (480):
AAK1, ABCC4, ABCF1, ABLIM1, ABLIM3, ACACA, ACIN1, ACLY, ADD1, AFAP1, AFDN, AGAP1, AGFG1, AHNAK, AKAP13, AKAP17A, AKAP17BP, AKT1, AKT1S1, ALDOA, ALG3, AMPD2, ANK1, ANK3, ANXA2,
ANXA2P2, AP3D1, APBB1IP, API5, ARFIP1, ARGLU1, ARHGAP1, ARHGAP31, ARHGAP4, ARHGEF12, ARHGEF17, ARHGEF6, ARHGEF7, ATP13A3, ATRX, ATXN2L, BAG3, BBX, BCKDK, BCL9L, BCLAF1, BET1, BICC1, BIN2, BMP2K,
BNIP2, BNIP3L, BRAF, BRD4, C2CD5, C5AR1, CAMK2D, CAMSAP1, CAMSAP2, CANX, CARHSP1, CASC3, CAV1, CAV2, CBX3, CCDC6, CCDC86, CCDC88A, CCNK, CCNL1, CCNY, CCNYL1, CCNYL2, CCNYL3, CCT2,
CD2AP, CDH6, CDK11A, CDK11B, CDK12, CDK13, CDK17, CDK18, CDK7, CDR2, CHAMP1, CHCHD3, CIC, CLASP1, CLASP2, CLASRP, CLN6, CLTC, CNOT12, CPSF7, CRTC2, CRYAB, CSTF3, CTNND1, CTTN,
CTTNBP2NL, CUL4A, CYBA, DBN1, DBNL, DCP1B, DDB2, DDX51, DENND4C, DIDO1, DKC1, DMTN, DNAJC5, DOCK2, DOK3, DSG2, DTD1, EDC4, EEF2, EGFR, EHD2, EIF2A, EIF3B, EIF3C, EIF3CL,
EIF4B, EIF4ENIF1, EIF4G1, EIF4G3, EIF5B, ELF1, EML3, EML4, ENSA, EPB41, EPPK1, EPS15L1, EPS8L2, ERCC5, ESYT2, EVL, EXOC1, FARP1, FCER1G, FCHO2, FIP1L1, FKBP15, FLCN, FLNA, FLNC,
FMNL1, FNBP1L, G3BP1, GAB1, GAPVD1, GBF1, GIGYF1, GIGYF2, GIT1, GLUD1, GLUD2, GLYR1, GNL1, GPATCH8, GPSM3, GTF3C3, H1-10, HBA1, HBA2, HBB, HBD, HDAC7, HDGF, HDLBP, HNF1B,
HNRNPA1, HNRNPA1L2, HNRNPA1L3, HNRNPA3, HNRNPC, HNRNPCL1, HNRNPCL2, HNRNPCL4, HNRNPD, HNRNPK, HP1BP3, HRC, HS1BP3, HSF1, HSPB1, HTT, ICAM1, IGF2R, INTS1, IRAG1, IRF2BP2, ITGA4, ITPR1, ITPR3, ITPRID2,
ITSN2, IWS1, JMJD1C, JPT1, JUP, KANK1, KHDRBS1, KIDINS220, KIF1B, KIF21A, KLC1, KLC4, KRI1, KRT19, KRT8, LARP1, LARP7, LASP1, LBR, LCP1, LIMA1, LIMCH1, LMNA, LMNB1, LMO7,
LRRFIP1, LSP1, LYN, LZTS2, MACF1, MAP1B, MAP1S, MAP2, MAP2K2, MAP3K2, MAP4, MAP7D1, MAPK1, MAPK3, MARCKS, MARCKSL1, MATR3, MAVS, MICAL3, MINK1, MNDA, MTDH, MTMR6, MYO15B, MYO18A,
MYO9B, NAGK, NCK1, NCOR1, NDRG1, NDRG3, NECAP2, NELFE, NFIB, NIPBL, NKAP, NMT1, NONO, NOP56, NR3C1, NRDC, NSFL1C, NUCKS1, NUCLEOLIN, NUMA1, NUP153, NUP155, NUP214, NUP98, OSBPL3,
PABIR1, PARN, PBXIP1, PCBP2, PDLIM5, PDS5B, PEA15, PELP1, PFKL, PGK1, PGM2L1, PGM3, PGRMC1, PGRMC2, PHC3, PHKB, PHLDB1, PHLDB2, PHRF1, PI4K2A, PIEZO1, PKM, PKN1, PKN2, PKP4,
PLEC, PLEKHO2, PLXDC2, PLXNC1, PML, PNN, POGZ, POLR2A, PPFIA1, PPFIBP1, PPHLN1, PPIG, PPP1R10, PPP1R12A, PPP1R9B, PRKAR1A, PRKD2, PRKRA, PRP4K, PRRC2A, PRUNE2, PSMD2, PSMF1, PTPN12, PTPRC,
PUM2, PYHIN1, RAB11FIP1, RAB11FIP5, RAB3GAP1, RABGEF1, RAI14, RALY, RANBP2, RBM10, RBM14, RBM14-RBM4, RBM15, RBM25, RBM39, RBM7, RBMX, RBMX2, RCC1, RCSD1, REEP4, REPS1, RETREG3, RFFL, RMDN3,
RNF20, RPS3, RPTOR, RRAGC, RSL1D1, RTKN, RTN1, SACK1H, SAFB, SAMD1, SART1, SASH1, SASH3, SCAF1, SCAF8, SCAMP2, SCFD1, SCRIB, SEC16A, SEC22B, SEC31A, SEPTIN9, SERBP1, SF3B2, SH3BP5L,
SH3KBP1, SIPA1, SIPA1L1, SLC12A7, SLC16A1, SLC28A1, SLC35H1, SLC4A1, SLC66A2, SLCO2B1, SLTM, SLU7, SMARCA5, SMARCC2, SNIP1, SNTB1, SNX1, SNX3, SON, SP100, SP110, SPAG9, SPN, SPTAN1, SQSTM1,
SRPK2, SRRM1, SRRM2, SRSF11, SRSF9, STARD3NL, STIM1, STK10, STK11IP, STUB1, SURF6, SYAP1, SYNM, SYNPO, SYNRG, SZRD1, TAGLN2, TBC1D10B, TBC1D4, TBXA2R, TCOF1, TERF2IP, TEX2, TFAP4, TFPT,
THOC2, THRAP3, TJAP1, TJP2, TMEM230, TMPO, TMX1, TNS1, TNS3, TOMM70, TP53BP1, TP53I11, TPD52L2, TPR, TRAFD1, TRIM25, TRIM28, TRIM3, TRIM47, TRIP12, TRRAP, TSC2, TXLNA, U2SURP, UBAC1,
UBAP2L, UBE2J1, UFD1, USF1, USP8, VAPB, VDAC1, VIM, VIPAS39, WAC, WAPL, WDR44, WDR77, WRNIP1, YAP1, ZC3H13, ZC3H18, ZC3HAV1, ZC3HC1, ZCCHC8, ZDHHC5, ZFP36L1, ZFR, ZMYND8, ZNF316,
ZNF609, ZNF638, ZNF687, ZRANB2, ZYX

Study: PMC9637947
